microRNA set: GO0006555 methionine metabolic process
Species: Homo sapiens
Database: miEAA, miRWalk GO mature

microRNAs (8):
hsa-let-7b-5p, hsa-miR-124-3p, hsa-miR-149-5p, hsa-miR-19b-3p, hsa-miR-26b-5p, hsa-miR-324-3p, hsa-miR-335-5p, hsa-miR-7-1-3p
